Gene list: BRMS1L
Species: Homo sapiens
Database: Enrichr library BioPlex 2017
Set type: proteins that physically interact with the named protein or belong to its complex
Resource: http://bioplex.hms.harvard.edu/

Genes (10):
MXD1, LACC1, MXD3, DDX41, ING2, PHF23, RBBP7, SINHCAF, ZNF704, HDAC1
